HP_CEREBRAL_VISUAL_IMPAIRMENT
Homo sapiens, MSigDB 2026.2.Hs, Human Phenotype Ontology

Cerebral visual impairment. A form of loss of vision caused by damage to the visual cortex rather than a defect in the eye. [https://orcid.org/0000-0002-0736-9199, PMID:28082927]

Exact source: HP:0100704

Members (204):
ST3GAL5, SELENOI, STIL, CCT3, GLYCTK, AFG2B, MAP2K1, MT-ND6, CRNKL1, VPS11, PIGT, MT-TS1, PARS2, STAG2, AHDC1, DPM1, AFG2A, SLC25A1, EIF4A2, MT-TL2, TSEN34, TMEM53, SLC31A1, TBC1D32, TSEN2,
TMEM63B, UGGT1, IDH2, MT-CO3, ADARB1, CHD3, MTHFS, RERE, MT-ND5, CDKL5, ASNS, CCDC47, BRAF, PLCH1, SNRPN, INPP4A, YIF1B, FDFT1, RAB3GAP2, D2HGDH, RALGAPA1, POGZ, GAS1, COQ4, SHANK3,
PIGS, PRUNE1, VPS51, GRIK2, DTYMK, MT-CO1, PSMD12, KMT2B, MT-TL1, MAP2K2, TBCK, CHMP1A, MT-TW, AFF3, SLC25A19, TSEN15, NDC1, DIAPH1, MT-TK, KRAS, CRIPTO, LMNB1, MT-TC, NADK2, NUS1,
POLR3GL, GNB1, CERT1, NEUROD2, CHKA, PPP3CA, FBXW7, SV2A, COG5, CACNA1B, KIF1A, GLI2, PET100, TIMM8A, DISP1, CDON, RAB3GAP1, TUBGCP2, FGF8, SUOX, SCN3A, FDXR, FLVCR1, SMC1A, NR2F1,
RNF13, ADNP, COX6B1, GABRA2, PUM1, TANGO2, H3-3A, CACNA1I, NARS2, CLCN4, TRAPPC2L, BORCS8, TELO2, POLG, ITPR1, TMEM237, SON, KIF5A, MT-TH, SEPSECS, PHGDH, WSB2, EMC1, AMPD2, TGIF1,
MT-ND1, ATN1, TRAF7, PDSS2, DOCK7, NDUFAF1, GABRB2, DLL1, TSEN54, MT-CYB, ZIC2, MT-TF, TWNK, CACNA1E, PTCH1, PIGA, MT-TS2, FGFR1, CLCN6, GRIN1, FTH1, BRAT1, PIGQ, CAMSAP1, MT-TV,
GABRB1, SPTBN4, RAB18, MACF1, ADA2, HECW2, FH, CACNA1D, MT-TQ, UNC13A, CACNA2D1, POLG2, CPSF3, HK1, CLP1, KAT6A, DOHH, MT-CO2, TRAPPC12, ARHGDIA, PIGU, SCN1A, PIGY, VAMP2, PIGP,
PYCR2, GTPBP2, CC2D2A, PGAP1, SLC35A2, FCSK, COPB2, GRM7, TBC1D20, TRA2B, FGF12, SIX3, SHH, PPP2R5C, RNU2-2, GRIN2D, FOXH1, SLC25A4, NODAL, FOXRED1, TTI1, NAGA, NEDD4L, COL4A2, ELFN1,
CEP85L, PPP2R1A, RRM2B, ARPC4
